BENZOFURAN
Homo sapiens, DSigDB

Evidence: PubChem bioassay activity

Targets (6):
- AHR (aryl hydrocarbon receptor): Potency 25.1189 uM; Potency 1258.93 uM
- AR (androgen receptor): Potency 43.6412 uM
- CYP19A1 (cytochrome P450 family 19 subfamily A member 1): Potency 68.5896 uM
- NFE2L2 (NFE2 like bZIP transcription factor 2): Potency 48.5577 uM; Potency 1000.0 uM
- NR0B1 (nuclear receptor subfamily 0 group B member 1)
- NR1I2 (nuclear receptor subfamily 1 group I member 2): Potency 794.328 uM
